Signaling by GPCR
Homo sapiens, miEAA, miRPathDB Reactome mature

microRNAs (11):
hsa-miR-335-5p, hsa-miR-1471, hsa-miR-4632-3p, hsa-miR-1268b, hsa-miR-30d-3p, hsa-miR-5089-3p, hsa-miR-126-3p, hsa-miR-585-3p, hsa-miR-146a-5p, hsa-miR-1268a, hsa-miR-1178-3p
